# OLICERIDINE

Organism: Homo sapiens
Source: Probes & Drugs

Targets (10):
- CACNA1C (calcium voltage-gated channel subunit alpha1 C): cellular pActivity 4.44
- CYP2D6 (cytochrome P450 family 2 subfamily D member 6 (gene/pseudogene)): biochemical pActivity 5.34
- CYP3A4 (cytochrome P450 family 3 subfamily A member 4): biochemical pActivity 4.87
- DRD2 (dopamine receptor D2): biochemical pActivity 4.08
- DRD3 (dopamine receptor D3): biochemical pActivity 5.16
- KCNH2 (potassium voltage-gated channel subfamily H member 2): biochemical pActivity 5.26; cellular pActivity 5.24
- OPRD1 (opioid receptor delta 1): cellular pActivity 5.55
- OPRK1 (opioid receptor kappa 1): cellular pActivity 5.85
- OPRM1 (opioid receptor mu 1): agonist; biochemical pActivity 8.36; cellular pActivity 8.1; drug target
- SCN5A (sodium voltage-gated channel alpha subunit 5): biochemical pActivity 5.06; cellular pActivity 5.06
